# hypomyelinating leukodystrophy 3

Organism: Xenopus tropicalis
Source: Alliance of Genome Resources disease annotations
Evidence codes: IEA electronic annotation

A hypomyelinating leukodystrophy characterized by autosomal recessive inheritance of early infantile onset of global developmental delay, lack of development, lack of speech acquisition, and peripheral spasticity associated with decreased myelination in the central nervous system that has material basis in homozygous mutation in the AIMP1 gene on chromosome 4q24.

Associated genes (1):
- aimp1 (aminoacyl tRNA synthetase complex-interacting multifunctional protein 1): implicated via orthology, IEA based on AIMP1 (Hsa)

Identifier: DOID:0060790
Synonyms: HLD3; leukodystrophy, hypomyelinating, 3; Pelizaeus-Merzbacher-like disease, autosomal recessive, 2; Pelizaeus-Merzbacher-like disease due to AIMP1 mutation; perinatal sudanophilic leukodystrophy
Parent terms: is a autosomal recessive disease; is a hypomyelinating leukodystrophy
